GO term: lateral plasma membrane
Species: Canis lupus familiaris
Database: Gene Ontology annotations
Description: The portion of the plasma membrane at the lateral side of the cell. In epithelial cells, lateral plasma membranes are on the sides of cells which lie at the interface of adjacent cells.
Identifier: GO:0016328
Parent terms: is a cellular anatomical structure; part of plasma membrane
Aspect: cellular component
Evidence codes: IBA biological aspect of ancestor; IEA electronic annotation; ISS sequence or structural similarity

Genes annotated directly (3):
- MTCL1 (microtubule crosslinking factor 1): is active in, IBA | located in, IEA
- RAB13 (RAB13, member RAS oncogene family): located in, ISS
- TACSTD2 (tumor associated calcium signal transducer 2): is active in, IBA

Genes annotated directly: located in, IEA (44):
- ABCC1 (ATP binding cassette subfamily C member 1)
- ANK3 (ankyrin 3)
- ANXA1 (annexin A1)
- ANXA9 (annexin A9)
- APC (APC regulator of WNT signaling pathway)
- ATP1B1 (ATPase Na+/K+ transporting subunit beta 1)
- AXIN1 (axin 1)
- C1QTNF5 (C1q and TNF related 5)
- CDH1 (cadherin 1)
- CLDN1 (claudin 1)
- CLDN12 (claudin 12)
- CLDN15 (claudin 15)
- CLDN3 (claudin 3)
- CLDN7 (claudin 7)
- CORO1C (coronin 1C)
- CTNNB1 (catenin beta 1)
- DLG1 (discs large MAGUK scaffold protein 1)
- DVL1 (dishevelled segment polarity protein 1)
- DVL2 (dishevelled segment polarity protein 2)
- EPCAM (epithelial cell adhesion molecule)
- ERBB3 (erb-b2 receptor tyrosine kinase 3)
- FZD3 (frizzled class receptor 3)
- GJA1 (gap junction protein alpha 1)
- GNA12 (G protein subunit alpha 12)
- IQGAP1 (IQ motif containing GTPase activating protein 1)
- IQGAP3 (IQ motif containing GTPase activating protein 3)
- KCNB1 (potassium voltage-gated channel subfamily B member 1)
- MARK2 (microtubule affinity regulating kinase 2)
- MPP4 (MAGUK p55 scaffold protein 4)
- MPP7 (MAGUK p55 scaffold protein 7)
- MYO1A (myosin IA)
- NKD2 (NKD inhibitor of WNT signaling pathway 2)
- POPDC1 (popeye domain cAMP effector 1)
- PPL (periplakin)
- PTPRO (protein tyrosine phosphatase receptor type O)
- SCN5A (sodium voltage-gated channel alpha subunit 5)
- SLC12A2 (solute carrier family 12 member 2)
- SLC16A3 (solute carrier family 16 member 3)
- SLC22A1 (solute carrier family 22 member 1)
- SLC26A5 (solute carrier family 26 member 5)
- SLC26A7 (solute carrier family 26 member 7)
- SLC30A5 (solute carrier family 30 member 5)
- TBCD (tubulin folding cofactor D)
- VANGL1 (VANGL planar cell polarity protein 1)
